microRNA set: GO0090197 positive regulation of chemokine secretion
Species: Homo sapiens
Database: miEAA, miRWalk GO mature

microRNAs (4):
- hsa-miR-193b-3p
- hsa-miR-26b-5p
- hsa-miR-335-5p
- hsa-miR-10a-5p
